# SCN2A

Organism: Homo sapiens
Source: miEAA, NPInter mature

microRNAs (12):
hsa-miR-1301-3p, hsa-miR-26a-2-3p, hsa-miR-1207-3p, hsa-miR-1911-3p, hsa-miR-2116-3p, hsa-miR-181a-3p, hsa-miR-138-2-3p, hsa-miR-218-1-3p, hsa-miR-624-3p, hsa-miR-145-3p, hsa-miR-4291, hsa-miR-3121-3p
